# amniotic fold mesoderm

Organism: Mus musculus
Source: Alliance of Genome Resources curated wild-type expression
Aspect: anatomical structure

Genes expressed here (6):
- Bmp2 (bone morphogenetic protein 2): (TS10, RNA in situ) PMID:24633704
- Ifitm1 (interferon induced transmembrane protein 1): (TS10, RNA in situ) PMID:14516695
- Igf2 (insulin-like growth factor 2): (TS10, RNA in situ) PMID:1964408
- Mest (mesoderm specific transcript): (TS10, RNA in situ)
- Prrx2 (paired related homeobox 2): (TS10, RNA in situ) PMID:7683282
- Tbx20 (T-box 20): (TS10, RNA in situ) PMID:11118890

Identifier: EMAPA:16078
Parent terms: is a extraembryonic mesoderm; part of amniotic fold
